type II complement component 8 deficiency
Homo sapiens, Alliance of Genome Resources disease annotations

A complement deficiency that is characterized by deficiency of the beta subunit of complement protein 8, which causes increased susceptibility to recurrent bacterial infections, especially to Neisseria meningitidis, and has material basis in autosomal recessive inheritance of mutation in the C8B gene, which produces the beta subunit of complement component 8 important in forming membrane attack complexes.

Identifier: DOID:0060302
Synonyms: C8B deficiency; C8 BETA DEFICIENCY; C8B-RELATED CONDITION; C8D2; C8 deficiency type II; complement component 8B deficiency
Parent terms: is a hypersensitivity reaction type III disease; is a complement deficiency
Evidence codes: IAGP association of genotype and phenotype

Associated genes (1):
- C8B (complement C8 beta chain): implicated, IAGP
